ANP32B (Homo sapiens): relations recorded in curated interaction databases

ANP32B interacts with ACADVL (HPRD) [PMID 16212417]; ACE2 (BioGRID) [PMID 36057605]; ACTB (HPRD) [PMID 16212417]; ACTG1 (HPRD) [PMID 16212417]; ACTG2 (HPRD) [PMID 16212417]; ACTN4 (HPRD) [PMID 16212417]; ACTR2 (BioGRID) [PMID 22863883]; ACTR3 (BioGRID) [PMID 22863883]; AGR2 (BioGRID) [PMID 30575818]; AHCYL1 (BioGRID) [PMID 26344197]; AHCYL2 (BioGRID) [PMID 26344197]; AIM2 (BioGRID) [PMID 32296183]; ALB (HPRD) [PMID 16212417]; ANG (IntAct) [PMID 28777577]; ANP32A (BioGRID) [PMID 26344197, 35831314]; ANXA5 (BioGRID) [PMID 24981860]; APC (IntAct/BioGRID) [PMID 24412244]; APP (BioGRID) [PMID 21832049]; ARPC1B (BioGRID) [PMID 22863883]; ARPC2 (BioGRID) [PMID 22863883]; ARPC5 (BioGRID) [PMID 22863883]; ATP1B3 (BioGRID) [PMID 26344197]; ATP5IF1 (BioGRID) [PMID 24981860]; AURKA (IntAct/BioGRID) [PMID 24412244]; BAG1 (BioGRID) [PMID 22863883].
ANP32B interacts with BAP1 (BioGRID) [PMID 35446349]; BASP1 (BioGRID) [PMID 24981860]; BAX (IntAct/BioGRID) [PMID 24412244]; BCL10 (IntAct/BioGRID) [PMID 24412244]; BEND7 (IntAct/BioGRID) [PMID 32296183]; BIRC3 (BioGRID) [PMID 30948266]; BRD4 (BioGRID) [PMID 32416067, 35987950]; BUB1 (IntAct/BioGRID) [PMID 24412244]; C1QBP (HPRD) [PMID 16212417]; CALM1 (BioGRID) [PMID 24981860]; CALM2 (BioGRID) [PMID 24981860]; CALM3 (BioGRID) [PMID 24981860]; CALR (BioGRID) [PMID 22863883, 24981860]; CCNF (BioGRID) [PMID 33729478]; CD81 (IntAct/BioGRID) [PMID 23463506, 32900848]; CDC16 (BioGRID) [PMID 35831314]; CDC73 (BioGRID) [PMID 27462432]; CDH1 (IntAct/BioGRID/HPRD) [PMID 16212417]; CHAF1A (BioGRID) [PMID 21209461]; CSNK2A1 (IntAct/BioGRID) [PMID 22113938, 35271311]; CTNNA1 (HPRD) [PMID 16212417]; CTNNB1 (HPRD) [PMID 16212417]; DCC (IntAct/BioGRID) [PMID 24412244]; DDX39B (BioGRID) [PMID 24981860]; DHPS (BioGRID) [PMID 22863883].
ANP32B interacts with DMAP1 (BioGRID) [PMID 26344197]; DNAJB13 (BioGRID) [PMID 33957083]; DNAJC15 (BioGRID) [PMID 33957083]; DNAJC19 (BioGRID) [PMID 33957083]; DNAJC27 (BioGRID) [PMID 33957083]; DNAJC9 (BioGRID) [PMID 33957083]; DNTTIP1 (IntAct/BioGRID) [PMID 32296183]; EFTUD2 (BioGRID) [PMID 28515276]; ELAVL1 (BioGRID/HPRD) [PMID 11565755, 11729309, 19322201]; EMC1 (BioGRID) [PMID 27342126]; ESR1 (BioGRID) [PMID 20348541]; EWSR1 (BioGRID) [PMID 24999758]; FAM217B (IntAct/BioGRID) [PMID 32296183]; FAM3A (BioGRID) [PMID 21516116]; FANCM (IntAct/BioGRID) [PMID 24981860]; FBXW7 (IntAct/BioGRID) [PMID 24412244]; FKBP3 (BioGRID) [PMID 24981860]; FN1 (IntAct/BioGRID) [PMID 19738201]; GRPEL1 (BioGRID) [PMID 22863883]; H2AC1 (BioGRID) [PMID 18039846]; H2AZ1 (BioGRID) [PMID 35271311]; H2BC1 (BioGRID) [PMID 18039846]; H3C1 (IntAct/BioGRID) [PMID 18039846, 29568061]; H3C10 (IntAct/BioGRID) [PMID 18039846, 29568061]; H3C11 (IntAct/BioGRID) [PMID 18039846, 29568061].
ANP32B interacts with H3C12 (IntAct/BioGRID) [PMID 18039846, 29568061]; H3C13 (BioGRID) [PMID 29104064]; H3C14 (BioGRID) [PMID 29104064]; H3C15 (BioGRID) [PMID 29104064]; H3C2 (IntAct/BioGRID) [PMID 18039846, 29568061]; H3C3 (IntAct/BioGRID) [PMID 18039846, 29568061]; H3C4 (IntAct/BioGRID) [PMID 18039846, 29568061]; H3C6 (IntAct/BioGRID) [PMID 18039846, 29568061]; H3C7 (IntAct/BioGRID) [PMID 18039846, 29568061]; H3C8 (IntAct/BioGRID) [PMID 18039846, 29568061]; H4C1 (BioGRID) [PMID 18039846]; H4C11 (BioGRID) [PMID 18039846]; H4C12 (BioGRID) [PMID 18039846]; H4C13 (BioGRID) [PMID 18039846]; H4C14 (BioGRID) [PMID 18039846]; H4C15 (BioGRID) [PMID 18039846]; H4C16 (BioGRID) [PMID 18039846]; H4C2 (BioGRID) [PMID 18039846]; H4C3 (BioGRID) [PMID 18039846]; H4C4 (BioGRID) [PMID 18039846]; H4C5 (BioGRID) [PMID 18039846]; H4C6 (BioGRID) [PMID 18039846]; H4C8 (BioGRID) [PMID 18039846]; H4C9 (BioGRID) [PMID 18039846]; HMGN1 (BioGRID) [PMID 24981860].
ANP32B interacts with HNF4A (IntAct/BioGRID) [PMID 21988832]; HSP90AA1 (HPRD) [PMID 16212417]; HSPA1A (HPRD) [PMID 16212417]; HSPA1B (HPRD) [PMID 16212417]; HSPA5 (HPRD) [PMID 16212417]; HSPA9 (HPRD) [PMID 16212417]; HSPB1 (IntAct) [PMID 32814053]; HSPD1 (HPRD) [PMID 16212417]; HSPE1 (BioGRID) [PMID 24981860]; HUWE1 (BioGRID) [PMID 25147182]; ICAM1 (BioGRID) [PMID 23463506]; IGSF8 (BioGRID) [PMID 23463506]; ITGA4 (BioGRID) [PMID 22623428]; JUN (IntAct) [PMID 25609649]; KIF1B (IntAct) [PMID 32814053]; KIFBP (BioGRID) [PMID 22863883]; KLF5 (BioGRID) [PMID 18039846]; KPNA1 (IntAct/BioGRID) [PMID 21988832, 25416956, 32296183, 35271311]; KPNA5 (IntAct/BioGRID) [PMID 21516116, 22810585, 25416956, 31515488, 32296183]; KPNA6 (IntAct/BioGRID) [PMID 32296183, 35271311]; KRT1 (HPRD) [PMID 16212417]; KRT18 (HPRD) [PMID 16212417]; KRT8 (HPRD) [PMID 16212417]; KRT9 (HPRD) [PMID 16212417]; LMNA (HPRD) [PMID 16212417].
ANP32B interacts with LMTK3 (IntAct/BioGRID) [PMID 35384245]; LPAR6 (HPRD) [PMID 9285060]; LRRK2 (IntAct/BioGRID) [PMID 31046837]; MARCKS (BioGRID) [PMID 24981860]; MCC (IntAct/BioGRID) [PMID 24412244]; MEOX2 (IntAct/BioGRID) [PMID 25416956]; MEPCE (BioGRID) [PMID 17643375]; MIF (BioGRID) [PMID 24981860]; MLH3 (IntAct/BioGRID) [PMID 24412244]; MYC (BioGRID) [PMID 30415952, 36424410]; MYNN (IntAct/BioGRID) [PMID 32296183]; NCL (BioGRID) [PMID 26344197]; NEDD4 (IntAct/BioGRID) [PMID 24981860]; NINL (BioGRID) [PMID 26485645]; NIPSNAP2 (HPRD) [PMID 16212417]; NTRK1 (BioGRID) [PMID 25921289]; OTUB1 (IntAct) [PMID 26752685]; PAK4 (IntAct) [PMID 29100370]; PARK7 (BioGRID) [PMID 24981860]; PARP1 (BioGRID) [PMID 35271311]; PDIA3 (BioGRID) [PMID 24981860]; PDIA4 (BioGRID) [PMID 24981860]; PEBP1 (BioGRID) [PMID 24981860]; PFN1 (BioGRID) [PMID 24981860]; PGAM1 (BioGRID) [PMID 24981860].
ANP32B interacts with PGK1 (BioGRID) [PMID 24981860]; PHB1 (IntAct) [PMID 20195357]; PIDD1 (BioGRID) [PMID 21415862]; PIH1D1 (BioGRID) [PMID 28515276]; PIPOX (HPRD) [PMID 16212417]; PMAIP1 (BioGRID) [PMID 32913203]; PMS2 (IntAct/BioGRID) [PMID 24412244]; POLR1D (BioGRID) [PMID 35271311]; POLR2E (HPRD) [PMID 16212417]; PPIB (BioGRID) [PMID 24981860]; PRDX3 (BioGRID) [PMID 24981860]; PRKAR1A (IntAct) [PMID 20195357]; PRKCSH (BioGRID) [PMID 24981860]; PSMA3 (BioGRID) [PMID 35831314]; PTEN (IntAct/BioGRID) [PMID 24412244]; PTMA (BioGRID) [PMID 24981860, 35831314]; PTMS (BioGRID) [PMID 24981860]; PTPN12 (IntAct/BioGRID) [PMID 24412244]; PTPN2 (BioGRID) [PMID 27432908, 28675297]; PTPRJ (IntAct/BioGRID) [PMID 24412244]; RAD18 (BioGRID) [PMID 31076518]; RCHY1 (BioGRID) [PMID 34091597]; RIGI (BioGRID) [PMID 32513696]; RPA1 (BioGRID) [PMID 22863883]; SAR1B (BioGRID) [PMID 35271311].
ANP32B interacts with SDCBP (IntAct/BioGRID) [PMID 25416956, 32296183]; SERPINA5 (IntAct) [PMID 24388360]; SET (HPRD) [PMID 16212417]; SH3GL1 (BioGRID) [PMID 22863883]; SHC1 (IntAct/BioGRID) [PMID 31980649]; SLC7A6OS (BioGRID) [PMID 35831314]; SLFN11 (BioGRID) [PMID 33863777]; SMAD2 (IntAct/BioGRID) [PMID 20195357]; SMARCD1 (BioGRID) [PMID 21988832]; SOD1 (BioGRID) [PMID 24981860]; SOX2 (IntAct/BioGRID) [PMID 23667531]; SRP9 (BioGRID) [PMID 35271311]; STK11 (IntAct/BioGRID) [PMID 24412244]; STMN1 (BioGRID) [PMID 24981860]; SUMO2 (BioGRID) [PMID 24981860]; TCF7L2 (IntAct/BioGRID) [PMID 30833792]; TFG (HPRD) [PMID 16212417]; TGM2 (HPRD) [PMID 16212417]; TKT (BioGRID) [PMID 24981860]; TLR2 (IntAct/BioGRID) [PMID 24412244]; TNIP2 (BioGRID) [PMID 27609421]; TP53BP1 (IntAct) [PMID 29656893]; TRIM26 (BioGRID) [PMID 33869196]; TRIM67 (BioGRID) [PMID 36215168]; TULP3 (BioGRID) [PMID 33187986].
ANP32B interacts with UCHL5 (BioGRID) [PMID 21800051]; USP1 (BioGRID) [PMID 36352191]; UVRAG (HPRD) [PMID 18552835]; VCAM1 (IntAct/BioGRID) [PMID 19738201, 22623428]; VCP (BioGRID) [PMID 35562734]; VIPAS39 (HPRD) [PMID 16189514]; VPS72 (BioGRID) [PMID 26344197]; WFS1 (IntAct) [PMID 32814053]; XPO1 (BioGRID/HPRD) [PMID 11565755]; XRCC5 (HPRD) [PMID 16212417]; YAF2 (IntAct/BioGRID) [PMID 32296183]; ZDHHC5 (IntAct) [PMID 31402609]; ZRANB1 (BioGRID) [PMID 35944360].
ANP32B is in a complex with ANP32A (CORUM) [PMID 29106904]; PSMA3 (CORUM) [PMID 29106904]; PTMA (CORUM) [PMID 29106904]; RAB11A (CORUM) [PMID 29106904]; SLC25A5 (CORUM) [PMID 29106904].